# vulvar disease

Organism: Homo sapiens
Source: Alliance of Genome Resources disease annotations
Evidence codes: IAGP association of genotype and phenotype; IEA electronic annotation; IEP expression pattern

A female reproductive system disease that is located in the vulva.

Associated genes (9):
- CDKN2A (cyclin dependent kinase inhibitor 2A): marker, IEP PMID:16998595; IEP PMID:18192968
- CHEK2 (checkpoint kinase 2): implicated, IAGP PMID:11875739
- ESR1 (estrogen receptor 1): marker, IEP PMID:18076706
- ESR2 (estrogen receptor 2): marker, IEP PMID:18076706
- FHIT (fragile histidine triad diadenosine triphosphatase): marker, IEP PMID:16608079
- MLH1 (mutL homolog 1): marker, IEP PMID:15870899
- MSH2 (mutS homolog 2): marker, IEP PMID:15870899
- TP53 (tumor protein p53): marker via orthology, IEA based on Tp53 (Rno) | marker, IEP PMID:16033093
- TP73 (tumor protein p73): marker, IEP PMID:11720444

Further genes annotated to more specific terms (14):
AKT1, CDC25A, CDC25B, CDC25C, CXCL8, HLA-A, HLA-DQB1, HLA-DRB1, IL1B, MBL2, MMP13, NOS3, SFN, TNF

Identifier: DOID:2059
Synonyms: vulvar diseases
Parent terms: is a female reproductive system disease
Child terms with annotated genes: vulvitis (4); Vulvar Neoplasms (10)
